Organism: Caenorhabditis elegans
Source: Alliance of Genome Resources disease annotations
Evidence codes: IEA electronic annotation

Associated genes (3):
- mthf-1 (putative methylenetetrahydrofolate reductase (NADPH)): implicated via orthology, IEA based on MTHFR (Hsa)
- osm-5 (Intraflagellar transport protein 88 homolog): implicated via orthology, IEA based on Ift88 (Mmu)
- acn-1 (Inactive angiotensin-converting enzyme-related protein): implicated via orthology, IEA based on ACE (Hsa)

Further genes annotated to more specific terms (9):
cdh-1, fln-1, fshr-1, mua-3, srp-2, srp-6, srp-7, srp-8, Y105C5A.24

Disease: mitral valve disease
Identifier: DOID:61
Synonyms: chronic rheumatic mitral valve; disease of mitral valve; Mitral RH valve dis.; rheumatic disease of mitral valve; Rheumatic mitral insufficiency; rheumatic mitral valve changes
Parent terms: is a heart valve disease
Child terms with annotated genes: mitral valve insufficiency (1); mitral valve prolapse (9)
